sulfurtransferase activity
Drosophila melanogaster, Gene Ontology annotations

Catalysis of the transfer of sulfur atoms from one compound (donor) to another (acceptor).

Identifier: GO:0016783
Synonyms: sulphurtransferase activity
Parent terms: is a transferase activity, transferring sulphur-containing groups
Child terms with annotated genes: thiosulfate-cyanide sulfurtransferase activity (2); molybdenum cofactor sulfurtransferase activity (1); lipoate synthase activity (1); molybdopterin synthase activity (2); cysteine desulfurase activity (1); molybdopterin-synthase sulfurtransferase activity (1); tRNA-5-taurinomethyluridine 2-sulfurtransferase activity (1)
Aspect: molecular function
Evidence codes: IBA biological aspect of ancestor; IEA electronic annotation; ISS sequence or structural similarity

Genes annotated directly (5):
- Ctu1 (Cytosolic thiouridylase subunit 1): enables, ISS
- Uba4 (Ubiquitin-like activating enzyme 4): enables, IEA
- CG3021 (uncharacterized protein): enables, IEA; IBA
- Las (Lipoic acid synthase): enables, IEA
- Ctu2 (Cytosolic thiouridylase subunit 2): enables, IBA

Further genes annotated to more specific terms (5):
- Mocs2A (Molybdenum cofactor synthesis 2A)
- mal (maroon-like)
- Mocs2B (Molybdenum cofactor synthesis 2B)
- CG12279 (uncharacterized protein)
- Nfs1 (Nfs1 cysteine desulfurase)
